Congenital ptosis
Homo sapiens, DisGeNET, all sources

UMLS: C0266573
Class: Congenital Abnormality

Score 0.3 or more (2):
- ZFHX4 (zinc finger homeobox 4)
- COL25A1 (collagen type XXV alpha 1 chain)

Score 0.1 to 0.3 (2):
DNA2, TRIO

Score below 0.1, mostly text-mined (6):
- PAX6 (paired box 6)
- PTOS1 (ptosis, congenital 1 (autosomal dominant))
- VIP (vasoactive intestinal peptide)
- WT1 (WT1 transcription factor)
- PTOS2 (Ptosis, hereditary congenital 2)
- DEL11P13 (Wilms tumor, aniridia, genitourinary anomalies and mental retardation syndrome)
